Kinase: DAPK1 (death associated protein kinase 1)
Organism: Homo sapiens
Source: KEA3, HIPPIE library
Content: binding partners from HIPPIE

Interacting proteins (143):
VGLL4, CCNDBP1, DAPK1, TAS2R60, TMOD3, TTLL3, CNTROB, FBXW11, DDX5, SGK2, ACTC1, SVIL, AHDC1, FIBP, RPAP3, ABLIM1, LRRK2, NECAP1, IFI30, MCM3, H2BC9, CKLF, SRSF10, RCHY1, APEX2,
RIPK3, TNFRSF1A, CAPRIN1, GASK1B, CUL3, SNX9, PWP1, CAPZA2, BAG2, SCEL, TPM3, SCYL1, UNC5A, UNC5C, SH2D2A, RPL41, SARNP, PPP2R2D, LMF2, MAPK3, TSC2, NECAB1, RAPGEF3, YWHAB, BECN1,
YWHAQ, TP53, FAM107A, POLR2M, SPRR2G, TRAPPC2, TUBB4B, PKM, ZMAT4, CDC42SE1, C11orf65, MYL12B, PRKAG2, ATF6, STARD3, DENND1C, PPP2R5A, BAIAP2, MDM2, PPP2R2A, MRGBP, PICALM, PAPSS2, STX1A, NR3C1,
EEF2, CBLB, WWTR1, HSP90AA1, EPHA1, TRADD, ZMYM5, PPP2R1B, VN1R1, MAPK1, SNURF, TPD52L1, LOXL2, ARRDC1, CCDC149, PCP4, TWF1, FADD, PPP1R14A, MIB1, TBC1D22B, COPS5, PDCD6, PHKG2, PAK6,
HYCC2, RFC5, RASGRP2, PIM2, SPATS2, CDC42EP3, ABL1, TTC27, LIMA1, DUS1L, UNC5B, ZAP70, TSC1, PPP2R1A, ERP44, SCRN3, LIMS1, PIM1, MCM10, SNRPA, ORMDL2, LRRK1, FBXL14, MTHFD2, MYO1D,
MYO1B, GTF2F1, ST13, TNIP2, STUB1, HYOU1, CORO1C, LNX1, DTWD1, CAPZB, PPP2CA, DUX3, KLHL20, PRR16, SLAIN2, IKBKG, KRIT1, IVNS1ABP
